Class I MHC mediated antigen processing & presentation
Homo sapiens, Harmonizome dataset Reactome Pathways 2024

Link: https://reactome.org/PathwayBrowser/#/R-HSA-983169
Set type: pathway
Association: protein-pathway associations from curated pathways
Measurement: association by literature curation

Genes (368):
TRAIP, CALR, FBXW10, AREL1, ATG7, PSMD14, CUL7, HECTD1, FBXL15, CCNF, THOP1, SIAH1, KBTBD8, CUL2, ASB14, TRIM39, RNF182, PSMD13, FBXL18, UBE2Z, ITGAV, ASB12, CD36, PSMB7, SOCS1,
SEC61G, ANAPC1, PSMB4, VAMP8, SEC22B, ITGB5, UBAC1, FBXL4, ANAPC4, FBXO6, RNF34, HECTD3, RNF126, PSMD2, UBE2E2, SEC61B, FBXO15, UBR2, HERC2, SPSB2, MRC2, HSPA5, SPSB1, ANAPC2, FBXO10,
UBE2K, HECTD2, RNF7, CYBB, TAP1, SKP2, FBXL5, TLR4, UBE2R2, PSMA7, KLHL11, PJA1, CTSV, FBXO9, ANAPC5, DTX3L, PSMD8, FBXL20, UBB, RNF19A, UBE2O, CUL3, HLA-C, TPP2, UBA6,
KLHL3, TRIM37, TRIM50, NCF4, LRSAM1, MYD88, CD14, SAR1B, KBTBD6, PDIA3, ITCH, ZNRF1, HECW2, KBTBD7, RNF144B, ASB3, UBE2J2, TIRAP, CANX, UBE3B, ASB17, STX4, HERC6, HLA-E, FBXO41,
LRR1, PSMB3, SEC23A, HERC3, RNF6, KLHL9, BTRC, UFL1, SH3RF1, UBE2D1, UBA1, RNF111, UBE2C, RNF25, PSMD11, TRIM9, CDC34, PJA2, CBLB, PSMC3, WSB1, TRIM71, LY96, PSMC2, CDC27,
FBXL16, FZR1, HMGB1, UBE2D2, VAMP3, FBXW4, HLA-G, KLHL42, ASB13, LONRF1, LMO7, SEC24A, PSMD1, FBXO32, HERC5, PSMA5, TRIM63, UBE2E1, ZBTB16, FBXO44, FBXO31, HERC4, ADRM1, HFE, KLHL13,
ASB6, CTSL, FBXL3, ANAPC13, CDC20, BTBD6, ELOB, UBOX5, MEX3C, WWP1, ELOC, PSMB1, SEC31A, LTN1, UBE2M, RCHY1, KLHL21, UBE2H, PSMC1, HLA-B, BECN1, NCF2, FBXL8, SEC61A2, ERAP2,
KLHL22, S100A9, RNF138, PSMA3, UBE2L3, UBR1, FCGR1A, PSMC5, GLMN, TRIM21, KLHL25, FBXW12, UBR4, UBE2F, PSMD3, PSMA4, UBE2Q2, UBE2V1, S100A1, TAPBP, PSMD12, UBC, FBXW9, FBXL14, UBE2L6,
KLHL20, UBE2G1, SEM1, BLMH, HLA-A, RNF19B, NEDD4, TRIM4, FBXL22, RNF14, CUL5, IKBKB, MYLIP, UBE2G2, MKRN1, KLHL2, ZNRF2, SEC61A1, FBXW5, ASB5, UBA5, SMURF1, ERAP1, FBXO7, FBXL13,
LNPEP, UBA7, FBXW8, UBE2J1, KEAP1, ASB8, FBXO21, RNF114, SIAH2, IKBKG, TRIP12, TLR2, UNKL, PSMB6, RNF130, ASB10, NEDD4L, ASB9, FGB, PSMA2, TRIM11, S100A8, HLA-F, FBXO4, UBA3,
PIK3R4, CDC23, PSMD7, RNF115, UBE2Q1, SEC24D, RLIM, ARIH2, FBXO22, UBE4A, FBXO27, ASB4, UBE2B, SPSB4, ANAPC7, FBXW2, CDC16, PSMC6, UBE3D, KCTD6, TRIM36, TRAF7, MIB2, ANAPC11, PSMA6,
VHL, FBXW7, RNF4, BCAP31, UBE3C, PSMB5, FBXW11, FBXO17, SMURF2, PIK3C3, HUWE1, TLR6, FBXL12, B2M, ASB11, SEC13, ASB1, CHUK, KCTD7, HACE1, UBE2S, PSMC4, UBE2W, GAN, RNF220,
SNAP23, UBE2A, KLHL41, UBE2E3, CTSS, CDC26, ASB18, UBA52, NPEPPS, UBE2V2, ASB2, FBXL19, TRIM41, PSMA1, ATG14, FBXO30, BTK, UBE2U, RBX1, RBBP6, UBE2D3, SKP1, RPS27A, ASB15, PRKN,
FBXL7, UBE3A, UBE2D4, FBXO40, NCF1, PSMD6, RNF217, KLHL5, KBTBD13, CUL1, TLR1, FGG, CD207, STUB1, FGA, ASB7, RNF123, SOCS3, BTBD1, TRIM69, TRIM32, CBLL2, ASB16, TAP2, HERC1,
LNX1, PSMB2, CYBA, MRC1, LRRC41, MGRN1, FBXO2, RNF213, ANAPC10, SEC24C, FBXO11, RNF41, SEC24B, RBCK1, DCAF1, UBE2N, DZIP3, DET1
